# palmitate biosynthesis

Organism: Homo sapiens
Source: HumanCyc, ConsensusPathDB

Genes (8):
ACOT8, FASN, ACOT7, HTD2, OXSM, ACOT4, ACOT2, ACOT1
